microRNA set: AAAUCAA
Species: Rattus norvegicus
Database: miEAA, miRBase Seed family mature

microRNAs (1):
rno-miR-551b-5p
